# negative regulation of inner ear receptor cell differentiation

Organism: Sus scrofa
Source: Gene Ontology annotations
Aspect: biological process
Evidence codes: IEA electronic annotation

Any process that stops, prevents or reduces the frequency, rate or extent of inner ear receptor cell differentiation.

Genes annotated directly (2):
- HES1 (hes family bHLH transcription factor 1): involved in, IEA
- HES5 (hes family bHLH transcription factor 5): involved in, IEA

Identifier: GO:2000981
Synonyms: negative regulation of inner ear hair cell differentiation
Parent terms: is a negative regulation of mechanoreceptor differentiation; is a regulation of inner ear receptor cell differentiation
Regulates: negatively regulates inner ear receptor cell differentiation
